# PMC10968131__F5

Organism: Homo sapiens
Source: Harmonizome dataset PFOCR Pathway Figure Associations 2024
Set type: pathway
Association: protein-pathway associations extracted from figures in published literature
Measurement: association by literature curation

EFNA4, FGFR4, SLC3A2, and HNF1A are involved in signaling pathways that may promote carcinogenesis (Pathway Figure Optical Character Recognition, )

Genes (14):
- APC (APC regulator of Wnt signaling pathway)
- ARAF (A-Raf proto-oncogene, serine/threonine kinase)
- BRAF (B-Raf proto-oncogene, serine/threonine kinase)
- CTNNB1 (catenin beta 1)
- ERAS (ES cell expressed Ras)
- FGFR4 (fibroblast growth factor receptor 4)
- GRB2 (growth factor receptor bound protein 2)
- HNF1A (HNF1 homeobox A)
- HRAS (HRas proto-oncogene, GTPase)
- MDM2 (MDM2 proto-oncogene)
- MTOR (mechanistic target of rapamycin kinase)
- PIK3CD (phosphatidylinositol-4,5-bisphosphate 3-kinase catalytic subunit delta)
- RAF1 (Raf-1 proto-oncogene, serine/threonine kinase)
- SLC3A2 (solute carrier family 3 member 2)

Study: PMC10968131
Link: https://pfocr.wikipathways.org/figures/PMC10968131__F5.html
